Organism: Bos taurus
Source: Gene Ontology annotations
Aspect: cellular component
Evidence codes: EXP inferred from experiment; IBA biological aspect of ancestor; IDA direct assay; IEA electronic annotation; ISS sequence or structural similarity; NAS non-traceable author statement; TAS traceable author statement

Genes annotated directly (98):
- LHB (luteinizing hormone subunit beta): is active in, IBA | located in, IDA PMID:15129009; IEA
- DNASE1 (deoxyribonuclease 1): located in, EXP PMID:4734471; IEA
- RBP4 (retinol binding protein 4): is active in, IBA | located in, IDA PMID:12787682; EXP PMID:2209607; IDA PMID:8496140; IEA
- IL12B (interleukin 12B): is active in, IEA | located in, IDA PMID:12133628; NAS PMID:7727547; IEA
- LOX (lysyl oxidase): is active in, IBA | located in, EXP PMID:31152061; ISS; IEA
- FURIN (furin, paired basic amino acid cleaving enzyme): located in, EXP PMID:7806563; IEA
- TCN2 (transcobalamin 2): is active in, IBA | located in, EXP PMID:8547333; ISS; IEA
- ECRG4 (ECRG4 augurin precursor): is active in, IBA | located in, IEA; ISS (produced by pancreatic endocrine cell) PMID:17284679; ISS; ISS (produced by choroid plexus epithelial cell) PMID:21349154
- IGFBP3 (insulin like growth factor binding protein 3): is active in, IBA | located in, IDA PMID:15129009; IEA; ISS
- GPLD1 (glycosylphosphatidylinositol specific phospholipase D1): is active in, IDA PMID:2017684; IDA PMID:2170394; IBA | located in, EXP PMID:9042330; IEA
- FBN1 (fibrillin 1): located in, TAS; ISS; IEA
- UMOD (uromodulin): is active in, IEA; IBA | located in, IEA; ISS
- LPO (lactoperoxidase): is active in, IBA | located in, EXP PMID:2050150; IDA PMID:562752; IEA
- LAMC1 (laminin subunit gamma 1): located in, TAS
- DBH (dopamine beta-hydroxylase): is active in, IBA | located in, IDA PMID:2620060; IEA
- CFD (complement factor D): is active in, ISS; IBA; IEA | located in, ISS; IEA
- S100B (S100 calcium binding protein B): is active in, ISS; IBA; IEA | located in, ISS; IEA
- SAA3 (serum amyloid A 3): located in, EXP PMID:11730930; EXP PMID:19283521; IEA
- C5 (complement C5): located in, EXP PMID:3081348; IEA
- C4A (complement component 4A): is active in, IBA | located in, EXP PMID:6760852; IEA; ISS
- SERPINF1 (serpin family F member 1): is active in, IBA | located in, IDA PMID:7592790; IEA
- IL6 (interleukin 6): is active in, IBA | located in, NAS PMID:16428625; IEA; ISS
- RETN (resistin): is active in, IBA | located in, IDA PMID:24675707; IEA
- CCK (cholecystokinin): is active in, IBA | located in, IDA PMID:11504382; IEA; ISS
- BTC (betacellulin): is active in, IEA; IBA | located in, IEA
- GZMK (granzyme K): is active in, IBA; IEA
- XDH (xanthine dehydrogenase): located in, IDA PMID:11005854; IEA | is active in, IBA
- EXT2 (exostosin glycosyltransferase 2): located in, IDA PMID:9756849; IEA
- IL17A (interleukin 17A): is active in, IEA | located in, IEA; ISS
- IL34 (interleukin 34): is active in, IBA | located in, IEA; ISS; ISS PMID:18467591
- CXCL8 (C-X-C motif chemokine ligand 8): is active in, IBA; IEA | located in, NAS PMID:8737490; IEA
- IGF1 (insulin like growth factor 1): located in, IDA PMID:12018418; IDA PMID:12487451; IDA PMID:15129009; IDA PMID:19098253; 6 more | is active in, IBA
- CSN2 (casein beta): is active in, IBA | located in, IDA PMID:12788072; IDA (part of milk) PMID:24399684; IDA PMID:25038658; IDA PMID:3549815; 3 more
- CSN1S1 (casein alpha s1): is active in, IBA | located in, IDA PMID:22155633; IDA (part of milk) PMID:24399684; IDA PMID:3549815; IDA PMID:8186264; 1 more
- ACP3 (acid phosphatase 3): located in, ISS (part of cerebrospinal fluid; part of blood serum; part of seminal fluid); ISS; IEA
- EVA1C (eva-1 homolog C): colocalizes with, IEA
- RELN (reelin): located in, IEA | is active in, ISS
- IL1B (interleukin 1 beta): is active in, IBA | located in, NAS PMID:16428625; IEA; ISS
- VEGFA (vascular endothelial growth factor A): is active in, IBA | located in, IDA PMID:2798412; IEA
- CSN1S2 (casein alpha-S2): is active in, IBA | located in, IDA PMID:3549815; IDA PMID:8186264; IEA
- LEP (leptin): located in, IDA PMID:12881203; IDA PMID:17088410; IEA; ISS | is active in, IBA
- IL4 (interleukin 4): is active in, IEA | located in, IEA; ISS
- ENPP2 (ectonucleotide pyrophosphatase/phosphodiesterase 2): is active in, IBA | located in, EXP PMID:12119361; ISS; IEA
- SCT (secretin): is active in, IBA | located in, EXP PMID:7250377; IEA; ISS
- TUFT1 (tuftelin 1): located in, NAS PMID:1874744; IEA
- IL2 (interleukin 2): is active in, IEA; IBA | located in, IEA
- PRL (prolactin): is active in, IBA | located in, IDA PMID:11504382; IDA PMID:23164222; IDA PMID:6394628; IEA
- BSP5 (binder of sperm 5): is active in, IBA | located in, IDA PMID:10456833; IEA
- COL3A1 (collagen type III alpha 1 chain): located in, TAS
- MYOC (myocilin): is active in, IBA | located in, EXP PMID:15795224; IEA
- NPVF (neuropeptide VF precursor): is active in, IEA | located in, ISS; IEA
- ADIPOQ (adiponectin, C1Q and collagen domain containing): is active in, IBA | located in, IDA (part of blood serum; part of seminal fluid; part of follicular fluid) PMID:25468552; ISS; IEA
- ACE (angiotensin I converting enzyme): is active in, IBA; IEA | located in, ISS; IEA
- TMSB4 (thymosin beta-4-like): located in, IDA (produced by monocyte) PMID:10581087
- NPPB (natriuretic peptide B): is active in, IBA | located in, EXP PMID:2532709; EXP PMID:2537187; IEA; ISS
- SMPDL3A (sphingomyelin phosphodiesterase acid like 3A): is active in, IBA; ISS | located in, IEA; ISS
- IFNG (interferon gamma): is active in, IBA | located in, IDA PMID:12133628; NAS PMID:16428625; IDA PMID:19262501; IEA; 1 more
- SFRP1 (secreted frizzled related protein 1): is active in, IBA | located in, IDA PMID:18156211; IEA
- IL12A (interleukin 12A): located in, IDA PMID:12133628; NAS PMID:7727547; IEA; ISS
- GH1 (growth hormone 1): located in, IDA PMID:11504382; IDA PMID:12881203; IDA PMID:24737933; IDA PMID:6394628; 1 more | is active in, IBA
- PTH (parathyroid hormone): is active in, IBA; IEA | located in, EXP PMID:5531031; IEA
- PLAT (plasminogen activator, tissue type): is active in, IBA | located in, IDA PMID:8186264; IEA
- FGG (fibrinogen gamma chain): located in, EXP PMID:11593005; IEA
- PLAU (plasminogen activator, urokinase): is active in, IBA | located in, IDA PMID:8186264; IEA
- CPB1 (carboxypeptidase B1): is active in, IBA | located in, EXP PMID:5344132; IEA
- BSP3 (binder of sperm 3): is active in, IBA | located in, IDA PMID:10456833; IEA
- CSN3 (casein kappa): located in, IDA PMID:3549815; IDA PMID:8186264; IDA PMID:9112130; IEA | is active in, IBA
- CXCL17 (C-X-C motif chemokine ligand 17): is active in, IBA; IEA | located in, ISS; IEA
- PGLYRP1 (peptidoglycan recognition protein 1): is active in, IBA; IEA | located in, EXP PMID:16394004; IEA
- LTF (lactotransferrin): is active in, IBA | located in, IDA PMID:12788072; IEA
- FGB (fibrinogen beta chain): located in, EXP PMID:11593005; IEA
- BGLAP (bone gamma-carboxyglutamate protein): located in, EXP PMID:1068450; IEA | is active in, IBA
- SSLP1 (secreted seminal-vesicle Ly-6 protein 1): located in, IDA PMID:19503832; IDA PMID:24950590; IEA
- COL10A1 (collagen type X alpha 1 chain): located in, TAS; IEA | is active in, IBA
- TNF (tumor necrosis factor): is active in, IBA | located in, NAS PMID:16428625; IDA PMID:19638263; IDA PMID:24260367; IEA
- CLU (clusterin): colocalizes with, ISS | is active in, IBA | located in, ISS; IEA
- B4GALT1 (beta-1,4-galactosyltransferase 1): located in, IDA (part of milk) PMID:5238979; IEA
- BSP1 (binder of sperm 1): located in, IDA PMID:10456833; IEA | is active in, IBA
- SERPINA3-1 (serpin peptidase inhibitor, clade A (alpha-1 antiproteinase, antitrypsin), member 3): is active in, IBA | located in, IDA PMID:10567388; EXP PMID:15647007; IEA
- LAMA2 (laminin subunit alpha 2): located in, TAS
- ANG2 (angiogenin 2): located in, EXP PMID:9266695; IEA
- OXT (oxytocin/neurophysin I prepropeptide): is active in, IBA | located in, IDA PMID:11504382; IEA
- ANG (angiogenin, ribonuclease, RNase A family, 5): is active in, IBA | located in, IDA PMID:2006162; IDA PMID:3064806; IDA PMID:9206896; ISS; 1 more
- APLN (apelin): is active in, IBA | located in, EXP PMID:10525157; EXP PMID:9792798; ISS; IEA
- GAST (gastrin): is active in, IBA | located in, IDA PMID:11504382; IEA
- LALBA (lactalbumin alpha): is active in, IBA | located in, IDA PMID:3585228; IDA PMID:9112130; IEA
- IGFBP2 (insulin like growth factor binding protein 2): located in, IDA PMID:15129009; IDA PMID:9361208; IEA; ISS | is active in, IBA
- SPX (spexin hormone): located in, IEA; ISS; ISS (produced by pancreatic endocrine cell) PMID:17284679 | is active in, IBA
- PTGDS (prostaglandin D2 synthase): located in, IDA PMID:9510973; IEA; ISS | is active in, IBA
- PPT1 (palmitoyl-protein thioesterase 1): located in, EXP PMID:7916016; IDA PMID:8663305; IEA; ISS; 1 more | is active in, IBA
- FN1 (fibronectin 1): located in, IDA PMID:8576127; TAS; IEA; ISS
- CHGA (chromogranin A): located in, IDA PMID:10753865; EXP PMID:10781584; EXP PMID:11451958; IDA PMID:12438152; 1 more | is active in, IBA
- BGN (biglycan): is active in, IBA | located in, TAS; IEA
- IGF2 (insulin like growth factor 2): is active in, IBA | located in, IDA PMID:9361208; IEA; ISS
- F9 (coagulation factor IX): is active in, IBA | located in, EXP PMID:12695512; IEA; ISS
- LPL (lipoprotein lipase): is active in, IBA | located in, EXP PMID:16179346; EXP PMID:2142941; EXP PMID:2674142; IDA PMID:2885834; 5 more
- SPP1 (secreted phosphoprotein 1): located in, TAS; IEA; ISS | is active in, IBA
- INS (insulin): located in, IDA PMID:11504382; IDA PMID:12881203; IDA PMID:15129009; IDA PMID:19098253; 6 more | is active in, IBA

Genes annotated directly: is active in, IBA | located in, IEA (389):
A0A3Q1LGR1 A0A3Q1LGU7 A0A3Q1LIK8 A0A3Q1LPD3 A0A3Q1LTY4 A0A3Q1M0J5 A0A3Q1M229 A0A3Q1M7W7 A0A3Q1M914 A0A3Q1ME63 A0A3Q1MJV1 A0A3Q1MWK3 A0A3Q1NJC3 A2M ACE2 ACHE ADA2 AGGF1 AGT ANGPTL8 APCS ARHGEF40 ARTN ASPN AVP
AZGP1 BCHE BDA20 BMP1 BMP10 BMP3 BMP5 BMP7 BMP8A BMP8B BPIFC BTD C1QL1 C1QL2 C1QL3 C1QL4 C1QTNF12 C1QTNF7 C1QTNF8 C4BPA C8A CA6 CAMP CATHL2 CATHL4
CATHL5 CBLN3 CCL21 CCL26 CCL27 CCL4 CCL5 CCL8 CCN4 CCN5 CCN6 CDNF CELA3 CER1 CHGB CHRD CHRDL1 CL43 CL46 CLEC3A CLUL1 COLEC10 CORT CPA4 CPA5
CPN1 CPXM1 CPZ CREG1 CRISP1 CRISP2 CRISPLD2 CSF1 CST3 CTRC CTSB CTSD CXCL5 CXCL9 DEFB10 DEFB12 DEFB13 DEFB2 DEFB3 DEFB4A DEFB5 DEFB6 DEFB7 DHH DIPK2A
DKK4 DMKN EBD EDN1 ELSPBP1 ENPP1 EPO EREG ERFE F10 F12 F1MJB9 F1MNL7 F1MPZ4 F1MSR1 F1MWI1 F5 F7 F8 FAM20A FAM3C FETUB FGF10 FGF17 FGF18
FGF19 FGF23 FGF4 FGF6 FGF7 FGF8 FLRT1 FLRT2 FLRT3 FRZB FSTL1 FSTL4 FSTL5 G3MX02 G3MXI5 G3N3R4 G3X7J8 G5E5I6 G8JKZ9 GDF11 GDF15 GDF3 GDF5 GDF7 GDF9
GIP GKN2 GLDN GLIPR1L1 GP2 GPC1 GPHA2 GPHB5 GRN GSN GZMM HBEGF HEXA HGFAC HP HPX IFN-TAU IFN-tau-c1 IFNAA IFNAB IFNAC IFNAG IFNB2 IFNB3 IFNE
IFNK IFNL3 IFNT2 IFNT3 IFNW1 IGFBP4 IGFBP7 IGFL1 IGSF10 IHH IL13 IL20 IL22 IL26 IL27 IL36G IL36RN IL37 INFAF INHBB INHBC INHBE INSL3 KAZALD1 KCP
KLK13 KLK4 KLK5 KLK8 KLKB1 KNG1 LAP LCN9 LEFTY1 LIF LIPG LOC100296670 LOC100297044 LOC100299268 LOC100336868 LOC101902055 LOC107131803 LOC112441453 LOC112442293 LOC112444617 LOC112444619 LOC112445470 LOC112445660 LOC112447878 LOC112448555
LOC132342099 LOC132344086 LOC132345931 LOC281376 LOC404051 LOC407218 LOC504773 LOC505033 LOC508016 LOC508666 LOC509961 LOC511240 LOC511695 LOC512548 LOC513329 LOC514978 LOC519132 LOC519737 LOC522479 LOC523244 LOC523509 LOC616364 LOC617396 LOC617406 LOC618559
LOC618581 LOC618947 LOC781948 LOC783267 LOC783399 LOC783912 LOC784525 LOC786410 LOC789175 LOXL3 LOXL4 LTA MASP1 MASP2 MBL1 MBL2 MELTF MEP1A MEP1B METRNL MGC137014 MGC137211 MMP13 MMP14 MMP2
MPTX1 MSMP NODAL NOG NPFF NRG3 NTF3 NTF4 O18815 ODAM OLFM4 OLFML1 OLFML2A OLFML3 P00974 P00975 P00976 P05805 P07348 P07435 P31098 P80343 PATE2 PCSK1N PF4
PGC PGF PGLYRP4 PIP PKDCC PLG PNLIP PODN PON2 PPBP PROS1 PRP1 PRP4 PRRG4 PRSS1 PRSS33 PRSS45 PRSS59 PXDN PYY R3HDML REG3A RNASE2 RNPEP RS1
RSPO4 S100A16 SCGB1A1 SCGB1D SELE SEMA3A SEMA3C SEMA3E SEMA4D SERPINA1 SERPINB12 SERPINB2 SERPINB4 SERPINB6 SERPINB8 SERPIND1 SERPINE1 SERPINE3 SERPINI1 SFRP5 SFTPC SHH SLIT1 SOST SPINK5
SPINK7 STATH STC1 STC2 SULF2 TAP TCN1 TFF2 TFF3 TFPI THPO TINAGL1 TKDP1 TLL1 TLL2 TNFSF11 TSHB UMODL1 UTS2 VEGFB VWC2 WFDC10A WFDC10B WFDC15B WFDC3
WFDC5 WFIKKN2 WIF1 WNT1 WNT10A WNT10B WNT11 WNT16 WNT4 WNT6 WNT7A WNT8A WNT8B XCL2

Genes annotated directly: located in, IEA | is active in, IBA (43):
AHSG ANPEP BMP15 BMP4 C1QTNF9 CATHL1 CATHL6 CSF3 CSH2 EDN2 F11 FGF5 GHRH HRG HSTN IFNAD IFNAH IGFBP6 IGFBPL1 LOC100300091 LOC104969973 LOC404103 OBP OLFML2B ORM1
PCSK1 PROC PROZ PRP2 PRP3 PRRG1 PRSS58 PTX3 SELP SERPINA14 SERPINA7 SERPINB10 SERPINC1 SERPINF2 SERPING1 TF TFPI2 WFDC18

Genes annotated directly: located in, IEA; ISS (50):
AFM, ANGPT1, ANXA1, APOA2, APOC2, APOC3, APOD, APOE, APP, C2, CALU, CCL20, CD163, CD44, CFB, CGA, COMP, EPDR1, FGL1, GC, GHR, HSPB6, HTRA1, HYAL1, IBSP,
IDE, IFI30, ITM2B, MAN2B1, NMI, NPC2, NPS, PGRMC1, PIGR, PLA2G3, PM20D1, RARRES2, S100A4, S100A9, SAA4, SDC1, SNCA, SRPX2, ST8SIA4, THBS1, THBS4, TIMP1, TMEM98, VWF, XYLT2

Genes annotated directly: is active in, IBA (157):
LOC112443864 CTSC GPC2 TMEFF2 NPEPPS LOC512672 FZD9 COL6A3 H2BC26 ZPLD1 CPA3 PGLYRP2 GPC4 LOC505326 FMOD LOC781349 CPO ULBP17 ADGRL2 LOC781146 LYZ E1BEZ9 CD1E KLK9 FGF20
CD46 FGF16 P62808 CST8 LCN12 PRSS56 HGF ICAM3 OVGP1 E1B9E7 MMP16 GIPC3 AGER MMP25 F1MV05 FGF3 MCAM LYZ3 EPCAM G3N0F3 PYY2 PRSS42 E1BG16 A0A3Q1MIH3 LVRN
S100A14 ACTG2 ULBP21 LOC101904377 LOC100336795 CILP2 A0A3Q1NAG4 G3X693 FAM20C LYZ2 ULBP13 G3N2K2 MMP24 PRSS57 FAM174C ADAM15 LOC529047 PLBD2 CXCL16 LOC783508 F1MJU1 LOC100125946 SELL PRSS61 ACTA2
LOC509956 LTB TINAG CMA1B ICAM1 F1MVE6 PRELP TFF1 MMP15 MMP7 IFI47 SMOC1 H2BC15 MINPP1 KERA PRSS21 H2AC12 LOC539383 CD1B5 ENPEP CTSZ OIT3 FAM151A CPD GLIPR1L2
LOC100138271 GZMB LOC508858 KLK14 MR1 QSOX2 ACOT11 LOC101907989 TNFSF15 LUM CPA6 CD1A ZG16B HPGD PROCR PLBD1 H2BC12 ADGRL1 ACE3 HEXB SSC4D AMY2B LYZ1 LYSB LOC281287
TNFSF14 TACSTD2 BCAM PAPPA2 TMEFF1 LRG1 PIK3IP1 PAM TCAM1 MMP23 G3N080 CMA1A BoLA MMP17 ADGRL3 LOC616002 OMD DDT G3MWH4 PPT2 LOC527795 P13752 TNFSF4 MOXD1 CD1D
TRHDE P13753 PRTN3 G3X7K3 E1BI37 A0A3Q1MEU3 A0A3Q1ME67

Genes annotated directly: located in, TAS; IEA (7):
ACAN, ALB, COL11A1, COL11A2, COL2A1, DAG1, LAMB1

Genes annotated directly: located in, IEA (766):
A0A1R3UGP4, A0A3Q1LKV0, A0A3Q1LMI6, A0A3Q1LRA1, A0A3Q1LUH5, A0A3Q1LVU4, A0A3Q1LZ90, A0A3Q1LZJ8, A0A3Q1M2T0, A0A3Q1M3F3, A0A3Q1M4H9, A0A3Q1M667, A0A3Q1MEK2, A0A3Q1MHM9, A0A3Q1N535, A0A3Q1N6U4, A0A3Q1NI43, A0A3Q1NKQ0, A0A7R8GV28, A0AAA9RYC1, A0AAA9RZA0, A0AAA9S2L4, A0AAA9S7P6, A0AAA9S7Y7, A0AAA9S9L5,
A0AAA9SF07, A0AAA9SGH1, A0AAA9SGJ8, A0AAA9SHI3, A0AAA9SHX9, A0AAA9SJA5, A0AAA9SJZ3, A0AAA9SP68, A0AAA9ST46, A0AAA9SW44, A0AAA9SWH0, A0AAA9T415, A0AAA9T436, A0AAA9TCM1, A0AAA9TEJ0, A0AAA9TGG0, A0AAA9THP6, A0AAA9TIB6, A0AAA9TPJ0, A0AAA9TPW8, A0AAA9TQA0, A0AAA9TXI6, A0AAA9TZ89, A0AAA9U0J6, A0AAA9U1D2,
A0AAF6YH10, A0AAF6YUG4, A0AAF6YVA9, A0AAF6Z046, A0AAF6ZDH4, A0ABI0NJM1, A0ABI0NJN8, A0ABI0NNF2, A0ABI0NRY1, A0ABI0NRY2, A0ABI0NXF4, A0ABI0NXU3, A0ABI0P189, A0ABI0P2Q8, A0ABI0P2S9, A0ABI0P3P8, A0ABI0P604, A0ABI0P7L9, A1BG, A2ML1, ABHD15, ADAMTS13, ADAMTS15, ADAMTS20, ADAMTS3,
ADAMTS4, ADAMTS5, ADAMTSL2, ADAMTSL4, ADAMTSL5, ADCY10, ADCYAP1, ADGRB1, ADGRB2, ADGRE5, ADGRG1, ADM2, ADM5, ADPGK, AEBP1, AFP, AGA, AGR2, ALKAL1, AMN, ANGPT4, ANGPTL1, ANGPTL6, ANOS1, AOAH,
APOA1, APOA4, APOA5, APOB, APOC4, APOH, APOL6, APOLD1, APOM, AQP4, ASAH2, ATRN, B2M, B3GAT1, BAG6, BMP2, BMP6, BPIFA2A, BPIFA2B, BPIFB1, BPIFB3, BRB, C1QTNF2, C1QTNF3, C1QTNF4,
C1R, C1RL, C3H1orf54, C4B, C4BPB, C7H5orf46, C8B, C8G, C9H6orf120, CA11, CALCA, CASP1, CASP6, CATHL3, CBLN4, CCBE1, CCDC126, CCDC39, CCDC40, CCL1, CCL14, CCL16, CCL17, CCL19, CCL22,
CCL24, CCL25, CCL28, CCN1, CCN3, CD109, CD163L1, CD34, CD63, CD74, CD9, CDH1, CDSN, CEACAM16, CEMIP, CES4A, CFHR5, CFI, CHI3L2, CHID1, CHRDL2, CHSY1, CILP, CLCA1, CLCF1,
CLPS, CLPSL2, CNP, CNPY4, COCH, COL1A1, COL22A1, COL25A1, COL26A1, COL27A1, COL28A1, COL4A1, COL4A2, COL4A3, COL4A4, COL4A5, COL4A6, COL5A1, COL5A2, COL6A2, COL8A2, COPA, CORIN, CP, CPAMD8,
CPXM2, CRB1, CREG2, CRIM1, CRIPTO, CRISP3, CRISPLD1, CRTAP, CRY2, CST6, CSTA, CTF1, CTHRC1, CTRA, CTRB2, CX3CL1, CXCL11, CXCL12, CXCL13, CXCL14, CXCL2, CXCL3, CYB5D2, DAO, DEFB108B,
DEFB110, DEFB113, DEFB114, DEFB116, DEFB119, DEFB121, DEFB122, DEFB122A, DEFB123, DEFB124, DHRS11, DHRS13, DHRSX, DIPK2B, DKK1, DKK2, DKK3, DKKL1, DLK1, DMBT1, DNAAF11, DNAAF19, DNAAF2, DNAJB11, DNAJC9,
DNASE1L2, DNASE2B, DPP4, DPP7, E1B813, E1BB19, E1BBU8, E1BMK2, ECM1, EDN3, EFEMP1, EGFL7, EGFL8, ELANE, EMID1, EMILIN1, EMILIN2, EMILIN3, ENDOU, ENG, ENOX1, ENOX2, ENTPD6, EPHB2, ESM1,
F13A1, F13B, F1MF42, F1MH40, F1MZA0, F2, FAM237A, FAM3A, FAM3B, FAM3D, FBLN1, FBLN2, FBN2, FCGBP, FGA, FGF21, FGFBP1, FGL2, FIBCD1, FIBIN, FJX1, FKBPL, FKRP, FNDC1, FOLR1,
FSTL3, FUCA2, G3MWT1, G3MXG6, G3N087, G3N148, G3N1H5, G3X7I3, G5E5G7, G5E6I6, GALNT1, GALNT2, GAS6, GBA1, GDNF, GGH, GLA, GLB1, GLIPR1, GLIPR2, GLT1D1, GNAS, GNPTG, GNRH1, GPR15LG,
GPX5, GREM1, GRO1, GSDMD, GUCA2A, GUCA2B, H2BC11, HAMP, HHIP, HHIPL1, HHIPL2, HJV, HMCN1, HMCN2, HNRNPA2B1, HSD11B1L, HSPH1, HTRA3, HTRA4, IFI35, IGFALS, IGIP, IL15RA, IL16, IL17B,
IL17D, IL17F, IL18BP, IL1R1, IL1R2, IL21, IL22RA2, IL24, IL25, IL33R, IL36A, IL36B, IL38, IL4I1, IL6R, INHCA, INSL5, INSL6, ISLR, ISM1, ITGAM, ITGBL1, ITIH1, ITIH2, ITIH3,
ITIH4, ITIH5, KARS1, KITLG, KLK15, KLK6, KLK7, KRT10, KRTDAP, LAG3, LAMA1, LAMA5, LCN2, LCNL1, LEAP2, LEFTY2, LGALS9, LGI2, LGI3, LGMN, LIFR, LIPH, LIPI, LOC100140503, LOC100296105,
LOC100296618, LOC100296624, LOC100298530, LOC100298767, LOC100336682, LOC100337223, LOC100847317, LOC100848100, LOC100913176, LOC101904044, LOC101907335, LOC104968478, LOC104968484, LOC112441471, LOC112441508, LOC112442231, LOC112443416, LOC112443425, LOC112443481, LOC112444583, LOC112447870, LOC132342103, LOC132342142, LOC280930, LOC281964,
LOC282340, LOC404061, LOC505078, LOC510193, LOC511158, LOC512905, LOC514876, LOC515697, LOC521902, LOC523503, LOC525550, LOC528040, LOC532207, LOC538435, LOC613401, LOC613966, LOC615045, LOC617402, LOC617556, LOC618377, LOC618664, LOC781778, LOC783012, LOC783025, LOC785756,
LOC786614, LRCOL1, LRP8, LRRC17, LY6G5C, LYG2, LYZL1, M-SAA3.2, MATN1, MATN2, MATN3, MATN4, MDK, MERTK, METRN, MFAP2, MFAP5, MGAT4A, MGAT5, MGC133636, MGC157408, MGP, MIA, MISO1, MLN,
MMEL1, MMP12, MMP19, MMP8, MMRN2, MSMB, MTCL1, MTCL2, MTCL3, MUC15, MUC19, MUC5B, MUSTN1, MXRA5, NAMPT, NAXE, NBL1, NCAN, NDNF, NDP, NELL1, NENF, NGP, NMS, NMU,
NOTCH2, NOTCH3, NPB, NPC1, NPW, NRG1, NRG2, NRN1, NRN1L, NRP1, NRXN3, NSUN2, NTN1, NTN3, NTN5, NTS, NUCB2, NXPE3, NXPH1, NXPH2, NXPH3, NXPH4, O46406, OC90, ODAD4,
OLFM1, OLFM2, OLFM3, OLR1, OOSP2, OSM, OTOG, OTOGL, OVCH1, OVOS2, P00766, P00767, P01000, P15506, P15507, P59760, P59761, P82292, PAEP, PAG10, PAG11, PAG12, PAG14, PAG16, PAG19,
PAG2, PAG20, PAG3, PAG4, PAG5, PAG8, PAMR1, PAPLN, PAPPA, PCDH12, PCOLCE, PCOLCE2, PCSK5, PCSK6, PDCD6IP, PDGFC, PDGFD, PDGFRL, PDIA3, PDIA4, PDYN, PDZD2, PECAM1, PENK, PGA5,
PGK1, PGLYRP3, PI15, PI3, PINLYP, PKD2, PKHD1, PLA2G12B, PLA2G2C, PLA2G2D3, PLA2G2E, PLA2G2F, PLA2G5, PLA2G7, PLA2R1, PLAC9, PLOD3, PLTP, PNLIPRP1, PNLIPRP3, PNOC, PON1, PRADC1, PRCD, PRF1,
PRG4, PRLH, PROK1, PROK2, PRP-VII, PRP6, PRP8, PRP9, PRRG2, PRSS12, PRSS23, PRSS35, PRSS53, PRSS54, PRXL2A, PSPN, PTGFR, PTH2, PTI, PTPRZ1, PYCARD, PZP2, QPCT, QPCTL, QRFP,
QSOX1, RBP3, REN, RLN3, RNASE10, RNASE11, RNASE12, RNASET2, RSPO1, RSPO2, S100A12, S100A7, S100A8, SAA2, SAO, SBSN, SCG5, SCGB1C1, SCGB3A2, SCGN, SCPEP1, SCUBE1, SCUBE2, SDF2, SDF2L1,
SEMA3B, SEMA3D, SEMA3F, SEMA3G, SERPINA10, SERPINA11, SERPINA12, SERPINB5, SERPINB7, SERPINB9, SERPINE2, SERPINH1, SERPINI2, SFTA2, SFTPB, SHBG, SLIT2, SLIT3, SLPI, SMOC2, SMPD3, SMPDL3B, SMR3A, SORL1, SOSTDC1,
SPACA3, SPACA5, SPADH1, SPAG11B, SPAG17, SPARC, SPARCL1, SPATA20, SPATA6, SPINK9, SPINLW1, SPOCK1, SPP2, SRGN, SSC5D, SSPO, ST3GAL1, ST6GAL1, ST8SIA2, STX2, SVEP1, TBC1D15, TCTN1, TECTA, TECTB,
TEK, TFRC, TGFA, TGFB3, THBS2, THBS3, THEM6, TIMP2, TIMP4, TMPRSS11A, TMPRSS11BNL, TMPRSS11C, TMPRSS11D, TMPRSS11E, TMPRSS11F, TMPRSS11G, TMPRSS2, TMPRSS6, TNFRSF11B, TNFRSF1A, TNFSF10, TNFSF12, TNR, TNXB, TOR2A,
TRH, TSKU, TUB, TULP2, TULP3, TWSG1, TXN, UCN, USH2A, UTP11, UTS2B, VASH1, VASN, VMO1, VSTM2A, VSTM2L, VSTM4, VWA2, VWA7, VWC2L, VWCE, W0UTH7, WC-7, WC1, WC1-10,
WC1-12, WC1.3, WFDC1, WFDC2, WFDC8, WFIKKN1, WNT2B, WNT3, WNT3A, WNT5B, WNT7B, WNT9A, WNT9B, XCL1, ZG16, ZPBP2

Genes annotated directly: is active in, IBA | located in, IEA; ISS (54):
ADM, AMH, BPI, C1S, C3, CARTPT, CCL11, CCL2, CCN2, CD40LG, CHI3L1, CHIA, CRH, CSF2, CXCL10, DRAXIN, FSHB, GAL, GCG, GDF10, GDF6, GHRL, IAPP, IFNB1, IGFBP1,
IL18, IL1RN, IL3, IL5, INHA, INHBA, LBP, MSTN, NPPA, NPY, PI16, POMC, PPY, PSAP, PTHLH, SERPINA3, SERPINA3-2, SERPINA3-6, SERPINA3-7, SERPINA3-8, SERPINA5, SERPINB1, SST, TG, TGFB1,
TGFB2, VGF, WNT2, WNT5A

Genes annotated directly: is active in, IEA | located in, IEA (13):
- ALKAL2 (ALK and LTK ligand 2)
- CNTF (ciliary neurotrophic factor)
- CRLF1 (cytokine receptor like factor 1)
- ENHO (energy homeostasis associated)
- HPSE (heparanase)
- IL11 (interleukin 11)
- IL23A (interleukin 23 subunit alpha)
- MMRN1 (multimerin 1)
- NPPC (natriuretic peptide C)
- NRG4 (neuregulin 4)
- SOD3 (superoxide dismutase 3)
- TAC3 (tachykinin precursor 3)
- VIP (vasoactive intestinal peptide)

Genes annotated directly: located in, IEA; ISS | is active in, IBA (23):
AGRP, ASIP, C6, C7, CCL3, CELA2, CFH, CTSK, CTSS, DEFB1, FGF2, FST, GPX3, IGFBP5, IL10, IL1A, IL7, LOXL2, MST1, NMB, PCSK2, SERPINA3-3, SFTPA1

Genes annotated directly: is active in, IEA (9):
- ANKH (ANKH inorganic pyrophosphate transport regulator)
- C7H19orf67 (chromosome 7 C19orf67 homolog)
- EPGN (epithelial mitogen)
- PREP (prolyl endopeptidase)
- CNDP1 (carnosine dipeptidase 1)
- PRCP (prolylcarboxypeptidase)
- MME (membrane metalloendopeptidase)
- CASP7 (caspase 7)
- ABCC6 (ATP binding cassette subfamily C member 6)

Genes annotated directly: is active in, IBA | located in, ISS; IEA (53):
BDNF BPIFA1 C1QA C1QB C9 CBLN1 CELA1 CLEC3B COLEC11 CPA1 CPB2 CPE CPQ CTSV DCN EDA FGF1 FNDC4 GRP GZMO HABP2 LGI1 LIPC LOXL1 LYPD8
MANF MFGE8 MIF MMP9 MYDGF MZB1 NAPSA NELL2 NGF NICOL1 PDGFA PLA1A PLA2G15 PNLIPRP2 PRSS37 PTN Q29463 RNASE4 RNASE6 RSPO3 S100A13 SCG2 SELENOP SFTPD SMPD1
SPINK6 TAC1 TAFA5

Genes annotated directly: located in, ISS; IEA (55):
- ADISSP (adipose secreted signaling protein)
- AMBP (alpha-1-microglobulin/bikunin precursor)
- ANGPT2 (angiopoietin 2)
- ANGPTL4 (angiopoietin like 4)
- ANGPTL7 (angiopoietin like 7)
- APOO (apolipoprotein O)
- ARSK (arylsulfatase family member K)
- ASAH1 (N-acylsphingosine amidohydrolase 1)
- BCAN (brevican)
- C1QBP (complement C1q binding protein)
- CASP4 (caspase 4, apoptosis-related cysteine peptidase)
- CD14 (CD14 molecule)
- CD99L2 (CD99 molecule like 2)
- CEL (carboxyl ester lipase)
- CRYAB (crystallin alpha B)
- EFNA1 (ephrin A1)
- ENPP3 (ectonucleotide pyrophosphatase/phosphodiesterase 3)
- ENTPD5 (ectonucleoside triphosphate diphosphohydrolase 5 (inactive))
- ERO1A (endoplasmic reticulum oxidoreductase 1 alpha)
- FABP5 (fatty acid binding protein 5)
- FAP (fibroblast activation protein alpha)
- FBLN5 (fibulin 5)
- FCN1 (ficolin 1)
- GATD1 (glutamine amidotransferase class 1 domain containing 1)
- GPI (glucose-6-phosphate isomerase)
- HDGF (heparin binding growth factor)
- HMGB1 (high mobility group box 1)
- HMGB2 (high mobility group box 2)
- HSP90AB1 (heat shock protein 90 alpha family class B member 1)
- ISG15 (ISG15 ubiquitin like modifier)
- LECT2 (leukocyte cell derived chemotaxin 2)
- LGALS1 (galectin 1)
- LGALS3BP (galectin 3 binding protein)
- LIPF (lipase F, gastric type)
- LOC507201 (phospholipase A2, group IIA (platelets, synovial fluid))
- LY96 (lymphocyte antigen 96)
- LYZL4 (lysozyme like 4)
- LYZL6 (lysozyme like 6)
- MAPT (microtubule associated protein tau)
- NGRN (neugrin, neurite outgrowth associated)
- NLRP3 (NLR family pyrin domain containing 3)
- NUCB1 (nucleobindin 1)
- PCYOX1L (prenylcysteine oxidase 1 like)
- PLA2G1B (phospholipase A2 group IB)
- PMEL (premelanosome protein)
- PPIA (peptidylprolyl isomerase A)
- SCG3 (secretogranin III)
- SFN (stratifin)
- SMIM20 (small integral membrane protein 20)
- SPINK1 (serine peptidase inhibitor Kazal type 1)
- SVBP (small vasohibin binding protein)
- TGFBI (transforming growth factor beta induced)
- TMX1 (thioredoxin related transmembrane protein 1)
- VCAN (versican)
- YBX1 (Y-box binding protein 1)

Genes annotated directly: is active in, IBA; IEA | located in, IEA (11):
- CBLIF (cobalamin binding intrinsic factor)
- GDF2 (growth differentiation factor 2)
- NRTN (neurturin)
- TTR (transthyretin)
- UCN3 (urocortin 3)
- SERPINA6 (serpin family A member 6)
- IL15 (interleukin 15)
- AREG (amphiregulin)
- IL19 (interleukin 19)
- UCN2 (urocortin 2)
- IL9 (interleukin 9)

Genes annotated directly: is active in, IBA | located in, ISS (4):
CKB, CKM, CTSH, SULF1

Genes annotated directly: located in, ISS (4):
F3 DPEP1 ZP3 TPT1

Further genes annotated to more specific terms (172):
SLC30A3, PROM2, F6S132, AHNAK, ZP2, ELN, HAPLN4, AQP2, HAPLN2, MMP28, MMP11, EPCIP, ALDH3A1, LTBP3, TNC, CHADL, MFAP1, LOC530599, COL23A1, LTBP1, LTBP4, HSPG2, GPC5, PODNL1, IMPG2,
HSD17B12, ADAMTS9, CYLC1, SNAPIN, FBN3, A0AAF6YHR7, PCYOX1, ACTG1, C17H22orf39, ALPL, COL14A1, GPC3, COL9A2, ADAMTS14, LAMB3, SLC26A4, GFOD2, ADAMTSL3, FREM2, FRRS1, COL15A1, VIT, ZP4, FBLN7, LOC112441463,
SDCBP, ENAM, COL6A1, A0A3Q1M3L6, LAMA3, HAS2, DMP1, PHOSPHO1, AGRN, PKHD1L1, GPRC5A, TIMP3, TGM2, COL5A3, LTBP2, COL6A6, ADAMTS6, GP6, ADAMTS8, TFIP11, UCMA, MEGF9, ADAMTS10, EPYC, VWA1,
NID1, ADAMTS1, XPNPEP2, FREM1, ECM2, CRELD2, TSPAN9, OGN, LAMB2, FKBP1A, CD47, PLOD1, SCNN1A, LAMA4, ADAMTS19, CCIN, SPOCK2, ALDH1A1, PKD1, THSD4, MMP1, SPON1, COL16A1, SPON2, REELD1,
COL12A1, LRIT1, ADAMTS18, HSPA4, HAS3, HAPLN1, MFAP4, GPC6, CCDC80, LAMB4, AMTN, A0A3Q1LPG0, COLEC12, NAGLU, RAB5B, RBMXL2, LAMC3, COL19A1, CD274, MMP27, HAPLN3, FRAS1, AGO2, NYX, ENTPD2,
EGFLAM, ARRDC4, COL9A1, ADAMTS12, GPRC5B, COL18A1, HEXD, BLOC1S6, NID2, OPTC, ARRDC1, SCNN1B, MMP3, LOC132344423, ADGRB3, COL21A1, EFEMP2, GPRC5C, ADAMTS2, PROM1, COL6A5, LAMC2, CUBN, EFNA5, COL17A1,
ADAMTSL1, RNH1, SNED1, SLC2A4, KCNMA1, SLC9A3, GLG1, ADAMTS16, COL9A3, COL7A1, ANXA2, TNN, HPSE2, MMP20, COL1A2, COL20A1, AMELX, LOC786363, IMPG1, SPAG6, CRELD1, AMELY

GO term: extracellular region
The space external to the outermost structure of a cell. For cells without external protective or external encapsulating structures this refers to space outside of the plasma membrane. This term covers the host cell environment outside an intracellular parasite.
Identifier: GO:0005576
Synonyms: extracellular
Parent terms: is a cellular anatomical structure
Child terms with annotated genes: external encapsulating structure (300); hyaluranon cable (2); synaptic cleft (17); extracellular organelle (65); mucus layer (3); blood microparticle (3); extracellular protein-containing complex (95)
